Organism: Homo sapiens
Source: Harmonizome dataset GAD Gene-Disease Associations
Set type: disease
Association: gene-disease associations curated from genetic association studies
Measurement: genetic association by data aggregation from genome-wide association and other genetic association studies

Genes (14):
- ADH1B (alcohol dehydrogenase 1B (class I), beta polypeptide)
- ALDH2 (aldehyde dehydrogenase 2 family member)
- CYP1A1 (cytochrome P450 family 1 subfamily A member 1)
- CYP2A6 (cytochrome P450 family 2 subfamily A member 6)
- CYP2E1 (cytochrome P450 family 2 subfamily E member 1)
- GSTM1 (glutathione S-transferase mu 1)
- GSTM3 (glutathione S-transferase mu 3)
- GSTP1 (glutathione S-transferase pi 1)
- GSTT1 (glutathione S-transferase theta 1)
- HLA-A (major histocompatibility complex, class I, A)
- HLA-B (major histocompatibility complex, class I, B)
- HLA-C (major histocompatibility complex, class I, C)
- OGG1 (8-oxoguanine DNA glycosylase)
- TP53 (tumor protein p53)

Set: esophageal neoplasms; oesophageal neoplasm
disease cluster belonging to disease group cancer (Genetic Association Database)
